# tRNA pseudouridine(13) synthase activity

Organism: Sus scrofa
Source: Gene Ontology annotations
Aspect: molecular function
Evidence codes: IEA electronic annotation

Catalysis of the reaction: uridine(13) in tRNA = pseudouridine(13) in tRNA.

Genes annotated directly (1):
- PUS7 (pseudouridine synthase 7): enables, IEA

Identifier: GO:0160150
Parent terms: is a tRNA pseudouridine synthase activity
